left/right pattern formation
Rattus norvegicus, Gene Ontology annotations

The pattern specification process that results in the subdivision of the left/right axis in space to define an area or volume in which specific patterns of cell differentiation will take place or in which cells interpret a specific environment.

Identifier: GO:0060972
Parent terms: is a regionalization
Child terms with annotated genes: determination of left/right symmetry (128); embryonic heart tube left/right pattern formation (7); left/right axis specification (13)
Aspect: biological process
Evidence codes: ISO sequence orthology; ISS sequence or structural similarity

Genes annotated directly (3):
- Dnaaf1 (dynein, axonemal, assembly factor 1): involved in, ISO
- Megf8 (multiple EGF-like-domains 8): acts upstream of or within, ISO | involved in, ISS (happens during embryo development); ISO
- Zic3 (Zic family zinc finger 3): involved in, ISO

Genes annotated directly: acts upstream of or within, ISO (8):
Dpcd Foxj1 Ift38 Ift57 Mosmo Nme7 Pkd1l1 Snai1

Further genes annotated to more specific terms (124):
- Dnah5 (dynein, axonemal, heavy chain 5)
- Nkx3-2 (NK3 homeobox 2)
- Wnt3a (Wnt family member 3A)
- Pcsk6 (proprotein convertase subtilisin/kexin type 6)
- Gata4 (GATA binding protein 4)
- Tmed2 (transmembrane p24 trafficking protein 2)
- Tbx3 (T-box transcription factor 3)
- Smad3 (SMAD family member 3)
- Cfap53 (cilia and flagella associated protein 53)
- Hand2 (heart and neural crest derivatives expressed 2)
- C2cd3 (C2 domain containing 3 centriole elongation regulator)
- Dll1 (delta like canonical Notch ligand 1)
- Galnt11 (polypeptide N-acetylgalactosaminyltransferase 11)
- Eng (endoglin)
- Invs (inversin)
- Asb2 (ankyrin repeat and SOCS box-containing 2)
- Lbx1 (ladybird homeobox 1)
- Tmem107 (transmembrane protein 107)
- Cited2 (Cbp/p300 interacting transactivator with ED-rich tail 2)
- Cnot3 (CCR4-NOT transcription complex, subunit 3)
- Pskh1 (protein serine kinase H1)
- Pitx2 (paired-like homeodomain 2)
- Odad2 (outer dynein arm docking complex subunit 2)
- Wnt5a (Wnt family member 5A)
- Drc4 (dynein regulatory complex subunit 4)
- Drc1 (dynein regulatory complex subunit 1)
- Vangl2 (VANGL planar cell polarity protein 2)
- Cfc1 (cryptic, EGF-CFC family member 1)
- Odad4 (outer dynein arm docking complex subunit 4)
- Acvr2b (activin A receptor type 2B)
- Ift52 (intraflagellar transport 52)
- Dnaaf2 (dynein, axonemal, assembly factor 2)
- Gja1 (gap junction protein, alpha 1)
- Ift172 (intraflagellar transport 172)
- Odad3 (outer dynein arm docking complex subunit 3)
- Dync2li1 (dynein cytoplasmic 2 light intermediate chain 1)
- Aplnr (apelin receptor)
- Tbx20 (T-box transcription factor 20)
- Nphp3 (nephrocystin 3)
- Smad2 (SMAD family member 2)
- Bicc1 (BicC family RNA binding protein 1)
- Arl13b (ARF like GTPase 13B)
- Ccdc40 (coiled-coil domain 40 molecular ruler complex subunit)
- Fgf8 (fibroblast growth factor 8)
- Sox17 (SRY-box transcription factor 17)
- Daw1 (dynein assembly factor with WD repeats 1)
- Enkur (enkurin, TRPC channel interacting protein)
- Pierce2 (piercer of microtubule wall 2)
- Ift88 (intraflagellar transport 88)
- Cep290 (centrosomal protein 290)
- Mks1 (MKS transition zone complex subunit 1)
- Foxf1 (forkhead box F1)
- Disp1 (dispatched RND transporter family member 1)
- Rpgrip1l (Rpgrip1-like)
- Ciroz (ciliated left-right organizer protein containing ZP-N domains)
- Noto (notochord homeobox)
- Dnaaf19 (dynein axonemal assembly factor 19)
- Foxh1 (forkhead box H1)
- Cfap52 (cilia and flagella associated protein 52)
- Psen1 (presenilin 1)
- Sufu (SUFU negative regulator of hedgehog signaling)
- Kif3a (kinesin family member 3a)
- Tbxt (T-box transcription factor T)
- Dnaaf4 (dynein axonemal assembly factor 4)
- Tbx1 (T-box transcription factor 1)
- Tmem67 (transmembrane protein 67)
- Mmp21 (matrix metallopeptidase 21)
- Lefty1 (left right determination factor 1)
- Rttn (rotatin)
- Hif1a (hypoxia inducible factor 1 subunit alpha)
- Tbc1d32 (TBC1 domain family, member 32)
- Notch1 (notch receptor 1)
- Ift25 (intraflagellar transport 25)
- Folr1 (folate receptor alpha)
- Lrp6 (LDL receptor related protein 6)
- Nodal (nodal growth differentiation factor)
- Mical2 (microtubule associated monooxygenase, calponin and LIM domain containing 2)
- Dync2h1 (dynein cytoplasmic 2 heavy chain 1)
- Dvl1 (dishevelled segment polarity protein 1)
- Hand1 (heart and neural crest derivatives expressed 1)
- Nat8f5 (N-acetyltransferase 8 (GCN5-related) family member 5)
- Dnaaf3 (dynein, axonemal, assembly factor 3)
- Nkx2-5 (NK2 homeobox 5)
- Ripply2 (ripply transcriptional repressor 2)
- Dnaaf11 (dynein axonemal assembly factor 11)
- Ift74 (intraflagellar transport 74)
- Notch2 (notch receptor 2)
- Stil (STIL, centriolar assembly protein)
- Pierce1 (piercer of microtubule wall 1)
- Mns1 (meiosis-specific nuclear structural 1)
- Ofd1 (Ofd1 centriole and centriolar satellite protein)
- Shh (sonic hedgehog signaling molecule)
- Mef2c (myocyte enhancer factor 2C)
- Anks6 (ankyrin repeat and sterile alpha motif domain containing 6)
- Ccdc39 (coiled-coil domain 39 molecular ruler complex subunit)
- Dnah11 (dynein, axonemal, heavy chain 11)
- Nek8 (NIMA-related kinase 8)
- Acvr2a (activin A receptor type 2A)
- Smo (smoothened, frizzled class receptor)
- Epb41l5 (erythrocyte membrane protein band 4.1 like 5)
- Tgif1 (TGFB-induced factor homeobox 1)
- Ihh (Indian hedgehog signaling molecule)
- Ovol2 (ovo-like zinc finger 2)
- Ift140 (intraflagellar transport 140)
- Cc2d2a (coiled-coil and C2 domain containing 2A)
- Dnai2 (dynein, axonemal, intermediate chain 2)
- Rfx3 (regulatory factor X3)
- Fgf10 (fibroblast growth factor 10)
- Dnai1 (dynein, axonemal, intermediate chain 1)
- Mesp1 (mesoderm posterior bHLH transcription factor 1)
- Cripto (cripto, EGF-CFC family member)
- Cfap45 (cilia and flagella associated protein 45)
- Pcsk5 (proprotein convertase subtilisin/kexin type 5)
- Cimap3 (ciliary microtubule associated protein 3)
- Tgfbr2 (transforming growth factor, beta receptor 2)
- Srf (serum response factor)
- Daam2 (dishevelled associated activator of morphogenesis 2)
- Mib1 (MIB E3 ubiquitin protein ligase 1)
- Ap1b1 (adaptor related protein complex 1 subunit beta 1)
- Ift122 (intraflagellar transport 122)
- Dvl2 (dishevelled segment polarity protein 2)
- Alg5 (ALG5, dolichyl-phosphate beta-glucosyltransferase)
- Kdm2a (lysine demethylase 2A)
- Acvr1 (activin A receptor type 1)
